# Precocious pubarche

Organism: Homo sapiens
Source: Enrichr library DisGeNET
Set type: genes associated with a disease
Resource: https://www.disgenet.org

Genes (23):
- ADRB3 (adrenoceptor beta 3)
- AKR1C3 (aldo-keto reductase family 1 member C3)
- AR (androgen receptor)
- CHST3 (carbohydrate sulfotransferase 3)
- CYP19A1 (cytochrome P450 family 19 subfamily A member 1)
- CYP21A2 (cytochrome P450 family 21 subfamily A member 2)
- GAD2 (glutamate decarboxylase 2)
- HEY2 (hes related family bHLH transcription factor with YRPW motif 2)
- HSD17B7 (hydroxysteroid 17-beta dehydrogenase 7)
- HSD3B2 (hydroxy-delta-5-steroid dehydrogenase, 3 beta- and steroid delta-isomerase 2)
- IGF1 (insulin like growth factor 1)
- IGF1R (insulin like growth factor 1 receptor)
- IGFBP1 (insulin like growth factor binding protein 1)
- IRS1 (insulin receptor substrate 1)
- MC2R (melanocortin 2 receptor)
- MC4R (melanocortin 4 receptor)
- NR3C1 (nuclear receptor subfamily 3 group C member 1)
- PAPSS2 (3'-phosphoadenosine 5'-phosphosulfate synthase 2)
- POMC (proopiomelanocortin)
- SERPINE1 (serpin family E member 1)
- SHBG (sex hormone binding globulin)
- SORBS1 (sorbin and SH3 domain containing 1)
- STK11 (serine/threonine kinase 11)
